Gene set: PMC7299312-pgen.1008601.s013.xlsx-Endo IV UP All treatments-Unnamed 3
Species: Homo sapiens
Database: Enrichr library Rummagene signatures
Study: PMC7299312
Set type: gene sets mined from supplementary tables of open-access papers
Resource: https://rummagene.com/

Labelled up (33):
ACER3, ACSL1, ASPN, CPXM1, CPZ, EEIG1, GABRE, GREB1, KLF4, KRT19, LAMA3, LCP1, LIN7A, LOXL4, MAF, MBNL2, MITF, MYLIP, NRG1, OSR2, PGR, PRICKLE2, PXK, RAB31, SDK1,
SELENOP, SEMA6A, SLC35F6, SLC40A1, SNCA, ST6GALNAC2, TMOD1, TSKU
